# sepiapterin reductase deficiency

Organism: Homo sapiens
Source: Alliance of Genome Resources disease annotations
Evidence codes: IAGP association of genotype and phenotype

A dystonia characterized by sustained muscle contractions with diurnal fluctuations, axial hypotonia, oculogyric crises, delays in motor and cognitive development and severe dopamine and serotonin deficiencies that has material basis in mutation in the SPR gene on chromosome 2p resulting in sepiapterin reductase deficiency.

Associated genes (1):
- SPR (sepiapterin reductase): implicated, IAGP

Identifier: DOID:0111168
Synonyms: dopa-responsive dystonia due to sepiapterin reductase deficiency; DRD due to SRD; SPR deficiency; SRD
Parent terms: is a autosomal dominant disease; is a autosomal recessive disease; is a dystonia; is a inherited metabolic disorder; is a Psychomotor Disorders
